Neurodegenerative disease - adult onset (part 1 of 4)
Homo sapiens, PanelApp Australia gene panels (green: diagnostic grade; amber: borderline; red: low evidence)

Parent terms: is a Neurology and neurodevelopmental disorders

Genes on the panel (729):
- AAAS: green, (biallelic; Achalasia-addisonianism-alacrimia syndrome MIM#231550); (biallelic; Achalasia-addisonianism-alacrimia syndrome MIM#231550; complicated hereditary spastic paraplegia) PMID:30381913
- AARS2 (alanyl-tRNA synthetase 2, mitochondrial): green, (biallelic; Mitochondrial disease, MONDO:0044970; ovarioleukodystrophy, MONDO:0020506) PMID:39853526 PMID:38507676; (biallelic; leukoencephalopathy, progressive, with ovarian failure, MONDO:0014387) PMID:39853526 PMID:31099476; (biallelic; Mitochondrial disease, MONDO:0044970; hereditary diffuse leukoencephalopathy with axonal spheroids and pigmented glia, MONDO:0009096) PMID:35084689 PMID:34285876
- ABCA2: green, (biallelic; intellectual developmental disorder with poor growth and with or without seizures or ataxia, MONDO:0032930) PMID:38228874
- ABCB7: green, (x-linked; Anaemia, sideroblastic, with ataxia, MIM# 301310) PMID:10196363 PMID:10196363
- ABCC9: green, (biallelic; intellectual disability and myopathy syndrome, MONDO:0859224) PMID:38217872
- ABCD1: green, (x-linked; X-linked cerebral adrenoleukodystrophy, MONDO:0010247) PMID:41094371 PMID:40256457; (x-linked; Adrenoleukodystrophy MIM# 300100, XLR); (x-linked; Adrenoleukodystrophy, MIM#	300100)
- ABHD12: green, (biallelic; Polyneuropathy, hearing loss, ataxia, retinitis pigmentosa, and cataract MIM#612674)
- ABHD16A: green, (biallelic; Spastic paraplegia 86, autosomal recessive, MIM# 619735; Intellectual Disability)
- ACBD5: green, (biallelic; Leukodystrophy; syndromic cleft palate) PMID:27799409 PMID:23105016
- ACBD6: green, (biallelic; neurodevelopmental disorder with progressive movement abnormalities, MONDO:0968976) PMID:37951597; (biallelic; Neurodevelopmental disorder with progressive movement abnormalities, MIM# 620785) PMID:37951597
- ACO2: green, (biallelic; Infantile cerebellar-retinal degeneration, MIM#614559); (biallelic; Mitochondrial disease, MONDO:0044970) PMID:33500398 PMID:32519519
- ACOX1: amber, (monoallelic; Mitchell syndrome, MONDO:0030073) PMID:38923841 PMID:37846133 | red, (biallelic; Pseudoneonatal adrenoleukodystrophy) PMID:18536048
- ACP5: green, (biallelic; Spondyloenchondrodysplasia with immune dysregulation, MONDO:0011939) PMID:39853520 PMID:38883133
- ACTL6B: green, (biallelic; developmental and epileptic encephalopathy, 76, MONDO:0032768) PMID:31031012
- ADAM17: amber, (monoallelic; Alzheimer disease MONDO:0004975) PMID:29988083
- ADAR: green, (biallelic; Aicardi-Goutieres syndrome 6, 615010 autosomal recessive); (biallelic; Aicardi-Goutieres syndrome 6; neuroinflammatory disorder with cerebral calcification)
- ADGRG1: green, (biallelic; Polymicrogyria, Frontoparietal, 606854; Polymicrogyria, perisylvian type, 615752)
- ADPRS: green, (biallelic; Neurodegeneration, childhood-onset, stress-induced with variable ataxia and seizures, 618170) PMID:30100084 PMID:30401461
- AFG2A: green, (biallelic; microcephaly-intellectual disability-sensorineural hearing loss-epilepsy-abnormal muscle tone syndrome, MONDO:0014698) PMID:41933351
- AFG2B: green, (biallelic; neurodevelopmental disorder with hearing loss and spasticity, MONDO:0859206) PMID:41375745 PMID:41375745
- AFG3L2: green, (both monoallelic and biallelic; Spastic ataxia 5, autosomal recessive MIM#614487; Spinocerebellar ataxia 28 MIM#610246) PMID:20725928; (biallelic; Spastic ataxia 5, autosomal recessive, MIM# 614487; Spinocerebellar ataxia 28, MIM# 610246) PMID:22022284 PMID:20208537 | amber, (monoallelic; Spinocerebellar ataxia 28, MIM# 610246; optic atrophy) PMID:30252181 PMID:36110148
- AGTPBP1: green, (biallelic; Neurodegeneration, childhood-onset, with cerebellar atrophy, MONDO:0032650)
- AHI1: green, (biallelic; Joubert syndrome 3) PMID:25616960
- AIFM1: green, (x-linked; Charcot-Marie-Tooth disease X-linked recessive 4, MONDO:0010689; X-linked hereditary sensory and autonomic neuropathy with hearing loss, MONDO:0010378) PMID:39601015 PMID:37603145; (x-linked; X-linked hereditary sensory and autonomic neuropathy with hearing loss, MONDO:0010378; spondyloepimetaphyseal dysplasia, Bieganski type, MONDO:0010275) PMID:31523922 PMID:28842795 | red, (unknown)
- AIMP1: green, (biallelic; Leukodystrophy, hypomyelinating, 3, MIM#260600) PMID:21092922 PMID:24958424
- ALDH18A1: green, (both monoallelic and biallelic; Spastic paraplegia 9B, autosomal recessive, MIM#	616586; Spastic paraplegia 9A, autosomal dominant, MIM# 601162) PMID:26026163 PMID:29915212
- ALDH3A2: green, (biallelic; Sj gren-Larsson syndrome)
- ALDH5A1: green, (biallelic; Succinic semialdehyde dehydrogenase deficiency, MIM# 271980) PMID:14635103
- ALG6: green, (biallelic; ALG6-congenital disorder of glycosylation 1C, MONDO:0011291) PMID:27287710
- ALK: amber, (monoallelic; Spastic-dystonic diplegia)
- ALPL: red, (both monoallelic and biallelic (but biallelic mutations cause a more severe disease form); Hypophosphatasia, adult, MIM# 146300; Osteomalacia)
- ALS2: green, (biallelic; ALS2-related motor neuron disease, MONDO:0100227) | red, (unknown)
- AMFR: green, (biallelic; Spastic paraplegia 89, autosomal recessive, MIM# 620379) PMID:37119330
- AMPD2: red, (biallelic; Spastic paraplegia 63 MIM#615686) PMID:24482476 PMID:30089829; (biallelic; Pontocerebellar hypoplasia, type 9, 615809)
- ANG: amber, (monoallelic; Amyotrophic Lateral Sclerosis 9 (MONDO: 0012753; MIM#611895)) PMID:17886298 PMID:16501576 | red, (unknown); (unknown; Parkinson disease MONDO:0005180) PMID:33875291 PMID:25386690
- ANK3 (ankyrin 3): green, (biallelic; Neurodevelopmental disorder, MONDO:0700092) PMID:40879451 PMID:36777705
- ANO10: green, (biallelic; autosomal recessive spinocerebellar ataxia 10, MONDO:0013392) PMID:41357347 PMID:40322871; (biallelic; Spinocerebellar ataxia, autosomal recessive 10 MIM#613728)
- ANXA11: green, (monoallelic; Amytrophic lateral sclerosis 23 MIM#617839) PMID:28469040 PMID:29845112; (monoallelic; amyotrophic lateral sclerosis type 23 MONDO:0027694) PMID:36458208 PMID:39755715
- AOPEP: green, (biallelic; Dystonia 31, MIM# 619565; Childhood/Adolescence onset generalised dystonia)
- AP1S2: green, (x-linked; Pettigrew syndrome, MIM# 304340)
- AP4B1 (adaptor related protein complex 4 subunit beta 1): green, (biallelic; Spastic paraplegia 47, autosomal recessive, 614066) PMID:21620353 PMID:22290197
- AP4E1: green, (biallelic; Spastic paraplegia 51, autosomal recessive, 613744) PMID:20972249 PMID:21620353
- AP4M1: green, (biallelic; Spastic paraplegia 50, autosomal recessive, 612936) PMID:19559397 PMID:21937992
- AP4S1: green, (biallelic; developmental delay; Spastic paraplegia 52, autosomal recessive, 614067) PMID:21620353 PMID:25552650
- AP5Z1: green, (biallelic; Spastic paraplegia 48, autosomal recessive, MIM#	613647) PMID:26085577
- APOE: amber, (monoallelic; Alzheimer disease 2, MIM# 104310)
- APP: green, (monoallelic; Alzheimer disease MONDO:0007088) PMID:20301340 PMID:1671712 | amber, (monoallelic; Alzheimer disease 1, familial, MIM# 104300)
- APTX: green, (biallelic; Ataxia, early-onset, with oculomotor apraxia and hypoalbuminaemia MIM#208920) PMID:30986824 PMID:26256098
- ARG1: green, (biallelic; Progressive spastic tetraplegia; Argininaemia, 207800) PMID:29726057
- ARHGEF15: green, (monoallelic; brain small vessel disease 5 with osteoporosis MONDO:0979880) PMID:36929019
- ARL13B: green, (biallelic; Joubert syndrome 8, MIM#	612291)
- ARL6: red, (biallelic; Bardet-Biedl syndrome 3, 600151)
- ARL6IP1: green, (biallelic; Spastic paraplegia 61, autosomal recessive, MIM#615685) PMID:24482476 PMID:31272422
- ARMC9: green, (biallelic; Joubert syndrome 30, MIM#617622)
- ARPP21 (cAMP regulated phosphoprotein 21): amber, (monoallelic; amyotrophic lateral sclerosis MONDO:0004976) PMID:30811981 PMID:31653410
- ARSA (arylsulfatase A): green, (biallelic; Metachromatic Leukodystrophy, 250100; Metachromatic leukodystrophy (#250100)); (biallelic; Metachromatic leukodystrophy, MIM# 250100, adult-onset) PMID:29486463 PMID:26890752
- ARSI: red, (biallelic; Childhood onset spastic paraplegia) PMID:24482476
- ARV1: green, (biallelic; developmental and epileptic encephalopathy, 38, MONDO:0014868) PMID:37749428 PMID:32165008
- ASAH1: red, (biallelic; Spinal muscular atrophy with progressive myoclonic epilepsy, 159950)
- ASCC1: green, (biallelic; spinal muscular atrophy with congenital bone fractures 2 (MONDO:0014807; MIM#616867)) PMID:26924529 PMID:28218388
- ASL: amber, (biallelic; argininosuccinic aciduria, MONDO:0008815) PMID:38044746
- ATAD3A: green, (both monoallelic and biallelic; Harel-Yoon syndrome, MIM# 617183) PMID:28158749 PMID:27640307
- ATCAY: green, (biallelic; Ataxia, cerebellar, Cayman type, MIM# 601238; MONDO:0011025) PMID:14556008 PMID:29449188
- ATG12: amber, (biallelic; Neurodevelopmental disorder with seizures and cerebellar hypoplasia, MIM#621710) PMID:41895291
- ATG5: amber, (biallelic; ?Spinocerebellar ataxia, autosomal recessive 25) PMID:16625204 PMID:26812546
- ATG7: green, (biallelic; Spinocerebellar ataxia, SCAR31, MIM#619422) PMID:34161705
- ATG9A: red, (monoallelic; Young-onset Parkinson disease, MONDO:0017279) PMID:42327715
- ATL1: green, (monoallelic; Spastic paraplegia 3A, autosomal dominant MIM#182600) PMID:16765570; (both monoallelic and biallelic; Hereditary sensory neuropathy type ID, MIM 613708; Spastic paraplegia 3A, MIM 182600) PMID:16401858 PMID:16537571
- ATL2: red, (monoallelic; Cerebellar ataxia, MONDO:0000437, ATL2-related)
- ATM: green, (biallelic; Ataxia-telangiectasia MIM#208900)
- ATP13A2: green, (biallelic; Kufor-Rakeb syndrome, MIM# 606693); (biallelic; Kufor-Rakeb syndrome MIM#606693) PMID:21362476 PMID:21696388; (biallelic; parkinsonism due to ATP13A2 deficiency MONDO:0017809) PMID:25900096 PMID:20301402; (biallelic; Kufor-Rakeb syndrome MONDO:0011706) PMID:40028680 PMID:30992063; 1 more
- ATP1A1: green, (monoallelic; Hereditary spastic paraplegia) PMID:31705535
- ATP1A2: red, (monoallelic; Alternating hemiplegia of childhood 1, 104290; Familial hemiplegic migraine 2, 602481)
- ATP1A3: green, (monoallelic; Syndromic disease, MONDO:0002254) PMID:40322871 PMID:37043503; (monoallelic; ATP1A3-associated neurological disorder MONDO:0700002) PMID:20301294 PMID:17282997; (monoallelic; ATP1A3-associated neurological disorder, MONDO:0700002)
- ATP2B2: green, (monoallelic; Neurodevelopmental Disorder, MONDO:0700092, ATP2B2-related)
- ATP2B3: green, (x-linked; Spinocerebellar ataxia, X-linked 1) PMID:37821930 PMID:36207321
- ATP2B4 (ATPase plasma membrane Ca2+ transporting 4): amber, (monoallelic; Pure and complicated hereditary spastic paraplegia) PMID:29691679 PMID:25798335
- ATP5MC3: green, (monoallelic; Dystonia, early-onset, and/or spastic paraplegia, MIM#619681) PMID:34636445 PMID:34954817
- ATP6AP2: green, (x-linked; X-linked parkinsonism-spasticity syndrome, MONDO:0010482; syndromic X-linked intellectual disability Hedera type, MONDO:0010319) PMID:41131679 PMID:35779466; (x-linked; Parkinsonism with spasticity, X-linked, MIM#	300911) PMID:30985297 PMID:23595882
- ATP6V0A1: green, (both monoallelic and biallelic; Developmental and epileptic encephalopathy 104 MIM#619970; Neurodevelopmental disorder with epilepsy and brain atrophy MIM#619971)
- ATP7A: red, (x-linked; Spinal muscular atrophy, distal, X-linked 3, 300489)
- ATP7B: green, (biallelic; Wilson disease MIM#277900) PMID:17435591; (biallelic; Wilson disease 277900; Wilson disease, 277900) | red, (unknown)
- ATP8A2: green, (biallelic; Cerebellar ataxia, mental retardation, and dysequilibrium syndrome 4, MIM#615268) PMID:22892528 PMID:31612321
- ATXN10: red, (monoallelic; Spinocerebellar Ataxia 10; Parkinsonism)
- B4GALNT1 (beta-1,4-N-acetyl-galactosaminyltransferase 1): green, (biallelic; hereditary spastic paraplegia 26, MONDO:0012213) PMID:40171946 PMID:39145292; (biallelic; Spastic paraplegia 26, autosomal recessive MIM#609195)
- BBS1: green, (biallelic; Bardet-Biedl syndrome 1, 209900) PMID:15637713
- BBS10 (Bardet-Biedl syndrome 10): red, (biallelic; Bardet-Biedl syndrome 10, 615987)
- BBS12: red, (biallelic; Bardet-Biedl syndrome 12, 615989)
- BBS2: red, (biallelic; Bardet-Biedl syndrome 2, 615981) PMID:15637713
- BBS4: red, (biallelic; Bardet-Biedl syndrome 4, 615982)
- BBS5: red, (biallelic; Bardet-Biedl syndrome 5, 615983) PMID:15637713
- BBS7: red, (biallelic; Bardet-Biedl syndrome 7, 615984)
- BBS9: red, (biallelic; Bardet-Biedl syndrome 9, 615986)
- BCAS3: green, (biallelic; Hengel-Maroofian-Schols syndrome, MIM# 619641) PMID:34022130
- BCKDHB: green, (biallelic; Episodic ataxia during metabolic crises; paroxysmal nonkinesigenic dyskinesia)
- BHLHE22: green, (both monoallelic and biallelic; Neurodevelopmental disorder, MONDO:0700092) PMID:39502664
- BICD2: amber, (both monoallelic and biallelic; Spinal muscular atrophy, lower extremity-predominant, 2A, autosomal dominant, MIM#615290; Spinal muscular atrophy, lower extremity-predominant, 2B, autosomal do) PMID:23664120 PMID:25497877 | red, (monoallelic; Spinal muscular atrophy, lower extremity-predominant, 2A, autosomal dominant, 615290; Spinal muscular atrophy, lower extremity-predominant, 2B, autosomal domina)
- BLOC1S1: green, (biallelic; Neurodevelopmental disorder, MONDO:0700092) PMID:41887224 PMID:33875846
- BORCS5 (BLOC-1 related complex subunit 5): green, (biallelic; Neurodegeneration, infantile-onset, with optic atrophy and structural brain abnormalities 2, MIM# 621704) PMID:42012897
- BORCS8: amber, (biallelic; neurodegeneration, infantile-onset, with optic atrophy and brain abnormalities, MONDO:0975837) PMID:38128568
- BRAT1 (BRCA1 associated ATM activator 1): green, (biallelic; Neurodevelopmental disorder with cerebellar atrophy and with or without seizures, MIM#618056) PMID:26483087 PMID:26494257
- BRD9: red, (biallelic; Early onset Parkinson Disease MONDO:0017279) PMID:40959972
- BSCL2: green, (monoallelic; Silver spastic paraplegia syndrome MIM#270685; Neuropathy, distal hereditary motor, type VA MIM#600794) PMID:16765570; (biallelic; Silver spastic paraplegia syndrome MIM#270685; Encephalopathy, progressive, with or without lipodystrophy	MIM#615924)
- C19orf12: green, (both monoallelic and biallelic; Neurodegeneration with brain iron accumulation 4, MIM# 614298) PMID:23278385 PMID:21981780; (biallelic; neurodegeneration with brain iron accumulation 4, MONDO:0013674) PMID:39755877; (monoallelic; neurodegeneration with brain iron accumulation 4 MONDO:0013674) PMID:21981780 PMID:23278385; (both monoallelic and biallelic; Neurodegeneration with brain iron accumulation 4, 614298; Spastic paraplegia 43, autosomal recessive, 615043) PMID:33688131 PMID:21981780
- CA8: green, (biallelic; Cerebellar ataxia and mental retardation with or without quadrupedal locomotion 3; Cerebellar ataxia and mental retardation with or without quadrupedal locomoti) PMID:21937992 PMID:19461874
- CACNA1A: green, (monoallelic; Episodic ataxia, type 2 MIM#108500)
- CACNA1C: green, (monoallelic; Neurodevelopmental disorder, MONDO:0700092) PMID:34163037 PMID:31291898
- CACNA1G: green, (monoallelic; Spinocerebellar ataxia 42, early-onset, severe, with neurodevelopmental deficits MIM#618087)
- CACNA2D2: green, (biallelic; Cerebellar atrophy with seizures and variable developmental delay MIM#618501) PMID:23339110 PMID:24358150
- CACNB4: red, (monoallelic; Episodic ataxia type 5, 613855) PMID:10762541 PMID:27003325
- CAD: green, (biallelic; Epileptic encephalopathy, early infantile, 50; OMIM # 616457)
- CAMTA1: green, (monoallelic; cerebellar dysfunction with variable cognitive and behavioral abnormalities, MONDO:0013886) PMID:32157189 PMID:33131045; (monoallelic; Cerebellarataxia, nonprogressive, with mental retardation, 614756; Cerebellar ataxia with mental retardation, 614756) PMID:32157189 PMID:22693284
- CAPN1: green, (biallelic; Spastic paraplegia 76, autosomal recessive, 616907; MONDO:0014827) PMID:41357347 PMID:40844737; (biallelic; Spastic paraplegia 76 autosomal recessive, 616907; MONDO:0014827) PMID:27153400
- CAPRIN1: green, (monoallelic; Childhood Dementia; Myoclonus-Ataxia) PMID:39878554
- CASK (calcium/calmodulin dependent serine protein kinase): green, (x-linked; FG syndrome 4, 300422; Intellectual developmental disorder and microcephaly with pontine and cerebellar hypoplasia MIM#300749)
- CBY1: green, (biallelic; intellectual disability; cerebellar ataxia) PMID:33131181 PMID:25103236
- CC2D2A: green, (biallelic; Joubert syndrome 9, MIM#612285) PMID:18387594 PMID:18950740
- CCDC28B: red, (other; {Bardet-Biedl syndrome 1, modifier of}, 209900)
- CCDC82: green, (biallelic; Neurodevelopmental disorder, MONDO:0700092, CCDC82-related) PMID:35373332 PMID:35118659
- CCDC88C (coiled-coil and HOOK domain protein 88C): amber, (monoallelic; Early-onset pure hereditary spastic paraplegia) PMID:33602173; (monoallelic; autosomal dominant spinocerebellar ataxia; ?Spinocerebellar ataxia 40, 616053) PMID:25062847 PMID:30398676
- CCNF: amber, (monoallelic; Frontotemporal dementia and/or amyotrophic lateral sclerosis 5, MIM# 619141) PMID:29102476 PMID:31577344; (monoallelic; Frontotemporal dementia and/or amyotrophic lateral sclerosis 5, MIM# 619141) PMID:27080313
- CCT5: red, (biallelic; Neuropathy, hereditary sensory, with spastic paraplegia; Sensory Neuropathy with Spastic Paraplegia) PMID:16399879
- CD99L2: green, (x-linked; Neurodevelopmental disorder, MONDO:0700092; CD99L2-related) PMID:41690933
- CDO1: amber, (monoallelic; Neurodevelopmental disorder, MONDO:0700092) PMID:39949058
- CEP104: green, (biallelic; Joubert syndrome 25, MONDO:0014770; ciliopathy, MONDO:0005308) PMID:41965849 PMID:35359234
- CEP120: green, (biallelic; Joubert syndrome 31, MONDO:0033310) PMID:38050708 PMID:27208211
- CEP290: green, (biallelic; Joubert syndrome 5, MIM# 610188) PMID:18327255 PMID:20690115
- CEP41: green, (biallelic; Joubert syndrome 15, MIM# 614464) PMID:22246503
- CHCHD10: green, (unknown); (monoallelic; Frontotemporal dementia and/or amyotrophic lateral sclerosis 2, MIM# 615911) PMID:24934289 PMID:31690696 | red, (monoallelic; autosomal dominant mitochondrial myopathy with exercise intolerance MONDO:0014532) PMID:24934289
- CHCHD2: green, (monoallelic; Parkinson disease 22, autosomal dominant MIM#616710) PMID:32068847 PMID:25662902
- CHMP1A (charged multivesicular body protein 1A): red, (biallelic; Pontocerebellar hypoplasia, type 8, 614961)
- CHMP2B: green, (monoallelic; Frontotemporal dementia and/or amyotrophic lateral sclerosis 7 (MIM#600795; MONDO:0010936)) PMID:20301378 PMID:16041373; (monoallelic; Frontotemporal dementia and/or amyotrophic lateral sclerosis 7 (MIM#600795, MONDO:0010936)) PMID:20301378 PMID:16041373
- CHMP3: amber, (biallelic; Hereditary spastic paraplegia (MONDO:0019064), CHMP3-related)
- CHP1: amber, (biallelic; Spastic ataxia 9, autosomal recessive, OMIM #618438) PMID:29379881 PMID:32787936
- CLCC1: amber, (monoallelic; amyotrophic lateral sclerosis MONDO:0004976) PMID:37916886 PMID:37142673
- CLCN2: green, (biallelic; Leukoencephalopathy with ataxia, MIM# 615651) PMID:29403011 PMID:29403012; (biallelic; leukoencephalopathy with mild cerebellar ataxia and white matter edema, MONDO:0014292) PMID:40199115 PMID:38173802
- CLDN11: amber, (monoallelic; leukodystrophy, hypomyelinating, 22, MONDO:0025701) PMID:33313762
- CLN3: green, (biallelic; Ceroid lipofuscinosis, neuronal, 3 MIM#204200) PMID:19489875 PMID:11342698
- CLN5: green, (biallelic; Ceroid lipofuscinosis neuronal 5, MIM# 256731)
- CLN6: green, (biallelic; Ceroid lipofuscinosis, neuronal, 6, MIM# 601780; Ceroid lipofuscinosis, neuronal, Kufs type, adult onset, MIM# 204300) PMID:11791207 PMID:11727201; (biallelic; Ceroid lipofuscinosis, neuronal, Kufs type, adult onset MIM#204300) PMID:30561534
- CLN8: green, (biallelic; neuronal ceroid lipofuscinosis 8, MONDO:0010830) PMID:36011304 PMID:31982899
- CLP1: amber, (biallelic; pontocerebellar hypoplasia type 10, MONDO:0014349) PMID:38622473 PMID:34584079
- CLPP: green, (biallelic; Perrault syndrome 3, MIM# 614129) PMID:25254289 | red, (biallelic; Perrault syndrome 3 MIM#614129) PMID:22037954
- COA7: green, (biallelic; spinocerebellar ataxia, autosomal recessive, with axonal neuropathy 3, MONDO:0020770) PMID:37750949 PMID:37264311; (biallelic; Spinocerebellar ataxia, autosomal recessive, with axonal neuropathy 3 MIM#618387)
- COASY: green, (biallelic; neurodegeneration with brain iron accumulation 6, MONDO:0014290) PMID:38750253 PMID:36877387 | amber, (biallelic; Neurodegeneration with brain iron accumulation 6, MIM# 615643) PMID:28489334 PMID:24360804
- COL4A1: green, (monoallelic; Brain small vessel disease 1 with or without ocular anomalies	MONDO:0008289; Microangiopathy and leukoencephalopathy, pontine, autosomal dominant	MONDO:0032814) PMID:35699195 PMID:37272523
- COL4A2: amber, (monoallelic; Familial porencephaly MONDO:0020496) PMID:35699195 PMID:37272523
- COQ2: amber, (biallelic; multiple system atrophy, MONDO:0007803) PMID:39152783 PMID:30242188
- COQ4: green, (biallelic; Coenzyme Q10 deficiency, primary, 7, MIM# 616276; Childhood-onset ataxia) PMID:30225196 PMID:33704555; (biallelic; Mitochondrial disease, MONDO:0044970) PMID:42277908 PMID:39776381
- COQ5 (coenzyme Q5, methyltransferase): green, (biallelic; Coenzyme Q10 deficiency, primary, 9 MIM#619028) PMID:29044765 PMID:37599337
- COQ7: green, (biallelic; Hereditary spastic paraplegia, COQ7-related (MONDO#0019064))
- COQ8A (coenzyme Q8A): green, (biallelic; Coenzyme Q10 deficiency, primary, 4 MIM#612016) PMID:32337771
- COX20: green, (biallelic; Mitochondrial complex IV deficiency, 220110; Mitochondrial complex IV deficiency)
- CP: green, (biallelic; Aceruloplasminaemia, MIM#604290); (biallelic; Aceruloplasminemia, 604290; Cerebellar ataxia, 604290) PMID:20301666; (biallelic; Hemosiderosis, systemic, due to aceruloplasminemia MIM#604290) PMID:7539672
- CPLANE1: green, (biallelic; Joubert syndrome 17, MIM#	614615)
- CPT1C: amber, (monoallelic; Spastic paraplegia 73, autosomal dominant, MIM#616282; MONDO:0014568) PMID:25751282 PMID:30911584
- CSF1R: green, (both monoallelic and biallelic; brain abnormalities, neurodegeneration, and dysosteosclerosis, MONDO:0032772; hereditary diffuse leukoencephalopathy with axonal spheroids and pigmented glia, M) PMID:39853526 PMID:37434390; (monoallelic; leukoencephalopathy, diffuse hereditary, with spheroids 1 MONDO:0800027) PMID:25935893 PMID:22934315; (monoallelic; Leukoencephalopathy, diffuse hereditary, with spheroids MIM#221820; ataxia) PMID:24198292 PMID:25563800; (unknown)
- CSNK2B: green, (monoallelic; Poirier-Bienvenu neurodevelopmental syndrome , MIM#618732)
- CST3: green, (monoallelic; Cerebral amyloid angiopathy MIM#105150; Leukodystrophy, adult-onset, autosomal dominant, without amyloid angiopathy, MIM#621214) PMID:22435454 PMID:8866434
- CSTB: green, (biallelic; Epilepsy, progressive myoclonic 1A (Unverricht and Lundborg), MIM#254800) PMID:9012407 PMID:9054946
- CTBP1 (C-terminal binding protein 1): green, (monoallelic; Hypotonia, ataxia, developmental delay, and tooth enamel defect syndrome, MIM#617915) PMID:27094857 PMID:28955726
- CTNNB1: green, (monoallelic; CTNNB1-related neurodevelopmental disorder and/or vitreoretinopathy, MONDO:0100571; Neurodevelopmental disorder, MONDO:0700092) PMID:40771987 PMID:40322871; (monoallelic; CTNNB1-related neurodevelopmental disorder and/or vitreoretinopathy, MONDO:0100571) PMID:39935833 PMID:35880249
- CTSF: green, (biallelic; Ceroid lipofuscinosis, neuronal, 13, Kufs type	615362) PMID:27668283
- CWF19L1: green, (biallelic; Spinocerebellar ataxia, autosomal recessive 17, 616127; Autosomal recessive spinocerebellar ataxia type 17, 616127)
- CYLD: amber, (monoallelic; Frontotemporal dementia and/or amytrophic lateral sclerosis 8, MIM# 619132) PMID:32666117 PMID:32666099; (monoallelic; Frontotemporal dementia and/or amytrophic lateral sclerosis 8, MIM# 619132) PMID:32185393
- CYP27A1: green, (biallelic; Cerebrotendinous xanthomatosis, 213700); (biallelic; Cerebrotendinous xanthomatosis, MIM#	213700; Cerebrotendinous xanthomatosis,  infantile-onset diarrhoea, juvenile-onset cataract, young adult-onset tendon xanth); (biallelic; Cerebrotendinous xanthomatosis, 213700; MONDO:0008948); (biallelic; Cerebrotendinous xanthomatosis, MIM# 213700)
- CYP2U1 (cytochrome P450 family 2 subfamily U member 1): green, (biallelic; Spastic paraplegia 56, autosomal recessive, 615030) PMID:23176821 PMID:32006740 | red, (biallelic; Spastic paraplegia 56, autosomal recessive, 615030)
- CYP7B1: green, (biallelic; hereditary spastic paraplegia 5A, MONDO:0010047) PMID:40782215 PMID:29126212; (biallelic; Spastic paraplegia 5A, autosomal recessive, MIM#	270800) PMID:19439420 PMID:18252231
- DAB1: red, (biallelic; Neurodevelopmental disorder, MONDO:0700092, DAB1-related)
- DAGLA: green, (monoallelic; Neuroocular syndrome 2, paroxysmal type, MIM# 168885) PMID:35737950
- DAGLB: green, (biallelic; Parkinson disease, MONDO:0005180, DALGB-related) PMID:35715418 PMID:40244389
- DAO: red, (monoallelic; Amyotrophic Lateral Sclerosis) PMID:29274788 PMID:29895397
- DARS1 (aspartyl-tRNA synthetase 1): green, (biallelic; Hypomyelination with brainstem and spinal cord involvement and leg spasticity, MIM# 615281) PMID:25527264 PMID:23643384
- DARS2: green, (biallelic; Leukoencephalopathy with brain stem and spinal cord involvement and lactate elevation; Leukoencephalopathy with brain stem and spinal cord involvement and lacta); (biallelic; leukoencephalopathy with brain stem and spinal cord involvement-high lactate syndrome, MONDO:0012622) PMID:33977142
- DCAF17: red, (unknown)
- DCTN1: green, (monoallelic; Perry syndrome, MONDO:0008201)
- DDC: green, (biallelic; Aromatic L-amino acid decarboxylase deficiency, MIM# 608643; Infantile-onset parkinsonism & dystonia) PMID:33983693 PMID:36928758
- DDHD1: green, (biallelic; Hereditary spastic paraplegia 28, MONDO:0012256)
- DDHD2: green, (biallelic; Autosomal recessive paraplegia 54 (#615033). Complex form of disease ataxia reported amongst the phenotypic features in Citterio et al. (2014), Journal of Neuro); (biallelic; Spastic paraplegia 54, autosomal recessive, MIM#	615033; MONDO:0014018) PMID:23486545 PMID:24482476
- DDX41: green, (biallelic; Inherited retinal dystrophy, MONDO:0019118, DDX41-related) PMID:41646732
- DEGS1: green, (biallelic; leukodystrophy, hypomyelinating, 18, MONDO:0032730) PMID:37890668 PMID:36951944
- DHDDS: green, (monoallelic; Developmental delay and seizures with or without movement abnormalities, OMIM:617836) PMID:29100083 PMID:33798445 | amber, (monoallelic; Developmental delay and seizures with or without movement abnormalities, MIM# 617836; Myoclonic Epilepsy) PMID:29100083
- DNAJB2: green, (biallelic; Neuronopathy, distal hereditary motor, autosomal recessive 5 (MIM#614881))
- DNAJC12 (DnaJ heat shock protein family (Hsp40) member C12): green, (biallelic; Hyperphenylalaninemia, mild, non-BH4-deficient, MIM#617384)
- DNAJC13: red, (monoallelic) PMID:30788857 PMID:24218364
- DNAJC19: green, (biallelic; 3-methylglutaconic aciduria, type V 610198; dilated cardiomyopathy with ataxia (DCMA) syndrome)
- DNAJC3: green, (biallelic; juvenile-onset diabetes mellitus-central and peripheral neurodegeneration syndrome, MONDO:0014523) PMID:34654017 PMID:34630333
- DNAJC5 (DnaJ heat shock protein family (Hsp40) member C5): green, (monoallelic; Ceroid lipofuscinosis, neuronal, 4 (Kufs type), MONDO:0008083); (monoallelic; Ceroid lipofuscinosis, neuronal, 4 (Kufs type), MONDO:0008083) PMID:22978711 PMID:21820099
- DNAJC6: green, (biallelic; Parkinson disease 19a, juvenile-onset - MIM#615528; Parkinson disease 19b, early-onset - MIM#615528)
